Transcription factor: HSFX2 (heat shock transcription factor family, X-linked 2)
Species: Homo sapiens
Database: ChEA3 tissue library, prostate
Content: genes co-expressed with the factor in samples of this tissue

Co-expressed genes (300):
CTD-3073N11.5, RP11-60E8.3, AK6P2, OR4A2P, RP1-249C1.1, KRT35, PPIAP7, RP11-432M8.10, RP11-466J24.1, RP1-276J11.2, RP11-10A7.1, RPL37P4, IFNWP5, ATP5MC1P8, RP1-57E3.1, RP11-227H4.1, TRBV22OR9-2, RP11-274E6.1, RP11-575N15.1, OR5M3, CNN2P12, BMP15, OR4U1P, TRIM64DP, CTC-550M4.1,
RP11-216P16.6, UBTFL2, UGT1A12P, NPBWR2, CTD-2119L1.1, SLC29A4P1, ELOCP18, CSN1S2AP, ROBO2P1, MTAPP1, KRTAP10-4, AC098784.1, SLC9B1P1, RP11-393B14.2, PPP1R26P3, SERPINA2, RP11-9G10.1, AC005559.3, RP11-113D6.3, RP11-339F13.2, RP11-715L17.1, TXNP7, RP11-220H4.2, MTND1P33, MTND5P13,
RP11-795A2.3, OR5AC2, RP11-1348G14.7, RP11-93B21.1, CTD-2396E7.7, VN2R9P, RP1-232L24.4, UGT2A2, MRPS11P1, CHEK2P4, RP11-363E6.1, CTB-186H2.2, RP11-180I4.1, SLC5A4P1, RPL13AP, TRAV7, GARS1P1, GM2AP1, ECM1P1, GLRA4, CTD-2535L24.2, IGHVIII-13-1, PUDPP3, AC130464.1, OR7E159P,
RP5-947P14.2, RP11-622J9.1, RP11-393N21.1, OR10A2, RP5-1119A7.11, DEFB105B, RP1-274L7.3, RP11-241N4.2, AC016700.4, RP11-329N22.2, RP11-434D2.11, RP11-864G5.8, CUL4AP1, CEACAMP3, AC011998.4, RP11-302K17.4, VN1R10P, RP11-769N21.2, RP11-312B18.1, RP11-5P18.3, OR4V1P, RP11-56P9.11, OR2M3, TRAV37, ADAM20P3,
TRAJ60, RP11-524L6.4, MTCO3P40, LYZL2, RP11-13L2.1, RP11-131J4.12, DEFB105A, KRTAP19-6, SIGLEC30P, KRT33B, ASH2LP1, CTD-2613O8.1, RPL9P33, RP11-146D12.5, CTD-2593A12.4, OR5AL2P, RP11-216N14.10, KATNBL1P5, PTGES3P5, RP11-325K19.3, RP11-1057N3.2, CASP3P1, RCC2P3, RP11-182E14.1, OR7D4,
MAPK6P2, RP11-1081L13.3, AC005351.1, RP11-412B14.2, OR2T2, CFTRP3, FMO11P, KRTAP24-1, RP11-266I3.9, FAM25C, NDUFA12P1, Z98941.1, RP11-348A7.1, COX6CP4, FAM218BP, TRAV9-1, RP11-128A6.3, TBC1D3P4, IGLVV-66, RP11-136I14.3, AC008069.2, OR9G1, IPO7P1, RP11-349A22.2, NUP210P1,
CTB-179I1.2, PSKH2, TRAJ20, OR2H4P, KRTAP4-8, RP11-72I18.1, CTD-2218K11.3, GRXCR2, CTC-329H14.1, CHCHD2P8, RP11-174C7.3, DEFB118, MTND6P25, CDC50CP, RP5-875O13.6, RP11-1396O13.22, RP11-366M4.14, OR1X5P, KRTAP29-1, SLC17A1, RP11-93H10.1, ZNF92P1Y, OR9I1, CH17-128G5.1, KRT18P46,
RP11-306I1.1, GIP, RPP40P2, WI2-88277B6.1, ELL2P3, FOXL2, DNTT, OR52B4, LCE1C, RP11-109E12.4, OR13F1, RP11-379I19.2, TXNDC2, CCR12P, PHB1P14, CICP7, GS1-466O4.2, RPEP5, ELOCP12, ELOCP6, MYCLP2, RBPJP6, GS1-383H3.6, OR2Q1P, CICP18,
PRAMEF10, ART2BP, RP1-161C16.1, RP11-651J20.1, GS1-542M4.3, RPL19P18, CEACAM16, RP11-502F1.2, VN1R88P, IGLVIV-66-1, RP6-149D17.1, PRAMENP, RP11-322A17.1, RP11-719K4.3, GTF2IP2, AC005822.1, P2RY10, RP11-434C1.4, OR4C1P, OR4A6P, OR4A15, RIMKLBP1, CTC-499B15.1, RP11-927P21.11, OR51A1P,
AL590763.16, RP11-174E22.2, BRCC3P1, RP11-357J22.1, MTND1P29, RP5-1125M8.3, OR2AL1P, HMGN1P3, AC079448.1, RP11-339B21.8, GAST, ABCB10P4, RP6-186E3.1, ACTG1P13, LCE3E, RP13-395E19.4, RP1-20N18.10, LL22NC03-84E4.13, CXorf51A, CCER1, KRT8P19, PPP1R26P4, CFAP77, CSTP1, AC010975.2,
RP3-358H7.1, CTD-2314B22.2, RPS10P18, AC068287.1, OR5B3, SERPINI2, RP11-215G15.4, SAPCD2P2, PRSS59P, RP11-195C7.2, TEDDM2P, RP11-379J13.1, RP11-49I11.3, SINHCAFP2, RP11-366M4.18, OR1S2, RP11-96J19.1, RPA2P1, GSTM5P1, RBM22P6, PRM3, BPIFC, LL0XNC01-177E8.2, CTD-2377D24.2, AC005008.3,
LCE6A, CYP1D1P, SOCS5P1, SIGLECL1, RP11-325P15.1, MTND4P18, BASP1P1, SLC25A5P9, MED6P1, OR4F8P, CDCA4P1, RP11-97N10.1, RPL32P33, PRKACG, PRDX4P1, PHKBP2, POM121L10P, RP11-362I1.2, TXNDC8, MTCYBP17, PSMB7P1, MYMK, RP11-108N13.1, TRIM51HP, RP11-215H18.5
